Organism: Homo sapiens
Source: Harmonizome dataset COSMIC Cell Line Gene Mutation Profiles
Set type: cell line
Association: gene-cell line associations by mutation of gene in cell line
Measurement: gene mutation by data aggregation

Genes (113):
- KAT5 (lysine acetyltransferase 5)
- H4C1 (H4 clustered histone 1)
- MST1 (macrophage stimulating 1)
- AIRE (autoimmune regulator)
- PALD1 (phosphatase domain containing paladin 1)
- GCM2 (GCM transcription factor 2)
- KDM6B (lysine demethylase 6B)
- LOXL3 (lysyl oxidase like 3)
- LILRB3 (leukocyte immunoglobulin like receptor B3)
- OBSCN (obscurin, cytoskeletal calmodulin and titin-interacting RhoGEF)
- CRAT (carnitine O-acetyltransferase)
- HMGCS2 (3-hydroxy-3-methylglutaryl-CoA synthase 2)
- KDM1A (lysine demethylase 1A)
- MAP3K11 (mitogen-activated protein kinase kinase kinase 11)
- GREM2 (gremlin 2, DAN family BMP antagonist)
- BEGAIN (brain enriched guanylate kinase associated)
- CACNA1G (calcium voltage-gated channel subunit alpha1 G)
- SPTLC1 (serine palmitoyltransferase long chain base subunit 1)
- MYH7 (myosin heavy chain 7)
- LCN9 (lipocalin 9)
- CLCNKB (chloride voltage-gated channel Kb)
- SEC16A (SEC16 homolog A, endoplasmic reticulum export factor)
- TET1 (tet methylcytosine dioxygenase 1)
- PPM1B (protein phosphatase, Mg2+/Mn2+ dependent 1B)
- CDH11 (cadherin 11)
- HLA-DQA2 (major histocompatibility complex, class II, DQ alpha 2)
- SLC29A1 (solute carrier family 29 member 1 (Augustine blood group))
- ANKRD12 (ankyrin repeat domain 12)
- PREX1 (phosphatidylinositol-3,4,5-trisphosphate dependent Rac exchange factor 1)
- RPL14 (ribosomal protein L14)
- DDX12P (DEAD/H-box helicase 12, pseudogene)
- PSG6 (pregnancy specific beta-1-glycoprotein 6)
- NUDT10 (nudix hydrolase 10)
- NOS2 (nitric oxide synthase 2)
- CUBN (cubilin)
- E2F7 (E2F transcription factor 7)
- BOD1L1 (biorientation of chromosomes in cell division 1 like 1)
- HNRNPK (heterogeneous nuclear ribonucleoprotein K)
- PANK1 (pantothenate kinase 1)
- POU6F2 (POU class 6 homeobox 2)
- ADA (adenosine deaminase)
- UBA6 (ubiquitin like modifier activating enzyme 6)
- SMC5 (structural maintenance of chromosomes 5)
- ZNF326 (zinc finger protein 326)
- LETM2 (leucine zipper and EF-hand containing transmembrane protein 2)
- CIT (citron rho-interacting serine/threonine kinase)
- ARHGAP28 (Rho GTPase activating protein 28)
- PARD3B (par-3 family cell polarity regulator beta)
- CFAP46 (cilia and flagella associated protein 46)
- SLC52A2 (solute carrier family 52 member 2)
- ZNF425 (zinc finger protein 425)
- EPB41L4A (erythrocyte membrane protein band 4.1 like 4A)
- SHROOM3 (shroom family member 3)
- EP400 (E1A binding protein p400)
- MUC17 (mucin 17, cell surface associated)
- NOL11 (nucleolar protein 11)
- ARHGEF33 (Rho guanine nucleotide exchange factor 33)
- DNAAF2 (dynein axonemal assembly factor 2)
- NOC4L (nucleolar complex associated 4 homolog)
- BAZ1A (bromodomain adjacent to zinc finger domain 1A)
- DOCK9 (dedicator of cytokinesis 9)
- MBD1 (methyl-CpG binding domain protein 1)
- MYO16 (myosin XVI)
- GPR150 (G protein-coupled receptor 150)
- RHOF (ras homolog family member F, filopodia associated)
- SLC26A10P (solute carrier family 26 member 10, pseudogene)
- ZNF805 (zinc finger protein 805)
- CYP2W1 (cytochrome P450 family 2 subfamily W member 1)
- OGDHL (oxoglutarate dehydrogenase L)
- IL1RAP (interleukin 1 receptor accessory protein)
- CAMTA1 (calmodulin binding transcription activator 1)
- MGA (MAX dimerization protein MGA)
- FEZF1 (FEZ family zinc finger 1)
- MLLT10 (MLLT10 histone lysine methyltransferase DOT1L cofactor)
- TG (thyroglobulin)
- TGM1 (transglutaminase 1)
- RELN (reelin)
- TCF7L2 (transcription factor 7 like 2)
- HAL (histidine ammonia-lyase)
- SAXO6 (stabilizer of axonemal microtubules 6)
- ANKHD1-EIF4EBP3 (ANKHD1-EIF4EBP3 readthrough)
- SLC4A3 (solute carrier family 4 member 3)
- PDZD2 (PDZ domain containing 2)
- ABCB11 (ATP binding cassette subfamily B member 11)
- ACSBG1 (acyl-CoA synthetase bubblegum family member 1)
- KRI1 (KRI1 homolog)
- NEUROD1 (neuronal differentiation 1)
- PHGDH (phosphoglycerate dehydrogenase)
- LILRA4 (leukocyte immunoglobulin like receptor A4)
- TLR3 (toll like receptor 3)
- RBM38 (RNA binding motif protein 38)
- OSGEPL1 (O-sialoglycoprotein endopeptidase like 1)
- ZSWIM3 (zinc finger SWIM-type containing 3)
- JAG1 (jagged canonical Notch ligand 1)
- KMT2D (lysine methyltransferase 2D)
- URB2 (URB2 ribosome biogenesis homolog)
- GLYCTK (glycerate kinase)
- HOXD1 (homeobox D1)
- MIIP (migration and invasion inhibitory protein)
- NF1 (neurofibromin 1)
- CDC25A (cell division cycle 25A)
- IRGC (immunity related GTPase cinema)
- ARHGAP42 (Rho GTPase activating protein 42)
- SLC38A12 (solute carrier family 38 member 12)
- MDFIC (MyoD family inhibitor domain containing)
- QKI (QKI, KH domain containing RNA binding)
- MICAL3 (microtubule associated monooxygenase, calponin and LIM domain containing 3)
- PRMT1 (protein arginine methyltransferase 1)
- AADAT (aminoadipate aminotransferase)
- OR1D5 (olfactory receptor family 1 subfamily D member 5)
- DBF4B (DBF4B-CDC7 kinase regulatory subunit)
- ZC3HAV1 (zinc finger CCCH-type containing, antiviral 1)
- ACSF3 (acyl-CoA synthetase family member 3)

Gene list: MHH-CALL-2
disease: leukemia, pre-B cell (Cell Line Ontology, CLO_0007715)
